EPL1 (Epl1p)
Saccharomyces cerevisiae, TFLink, small- and large-scale evidence

Targets (25):
RPL11A LST8 SDS23 TEF1 SNQ2 BUD7 HYP2 BTN2 YRF1-6 RPN4 PGK1 ANP1 TKL2 PRE2 FRE1 SSA1 OLE1 CRR1 MTC7 EFB1 ADP1 SIS1 ZPR1 HSP42 MBF1
